Organism: Homo sapiens
Source: Enrichr library DisGeNET
Set type: genes associated with a disease
Resource: https://www.disgenet.org

Genes (24):
- SPG7 (SPG7 matrix AAA peptidase subunit, paraplegin)
- SACS (sacsin molecular chaperone)
- LRIG2 (leucine rich repeats and immunoglobulin like domains 2)
- ATXN10 (ataxin 10)
- CIT (citron rho-interacting serine/threonine kinase)
- WASHC5 (WASH complex subunit 5)
- SPG11 (SPG11 vesicle trafficking associated, spatacsin)
- LMNB1 (lamin B1)
- TRPV4 (transient receptor potential cation channel subfamily V member 4)
- RTN2 (reticulon 2)
- ZFYVE26 (zinc finger FYVE-type containing 26)
- ADAMTS16 (ADAM metallopeptidase with thrombospondin type 1 motif 16)
- HSPD1 (heat shock protein family D (Hsp60) member 1)
- ZNF521 (zinc finger protein 521)
- ATL1 (atlastin GTPase 1)
- SNCAIP (synuclein alpha interacting protein)
- SPAST (spastin)
- NIPA1 (NIPA magnesium transporter 1)
- KIF5A (kinesin family member 5A)
- NR4A2 (nuclear receptor subfamily 4 group A member 2)
- SNCA (synuclein alpha)
- HSP90B2P (heat shock protein 90 beta family member 2, pseudogene)
- FA2H (fatty acid 2-hydroxylase)
- PINK1 (PTEN induced kinase 1)

Gene set: Urgency of micturition
